Pathway: cyclophosphamide pharmacokinetics pathway
Species: Homo sapiens
Database: Rat Genome Database Pathway Ontology annotations
Description: The pathway of processing - absorption, distribution, metabolism or elimination - of cyclophosphamide. It is a prodrug that has to be converted to its metabolite - 4-hydroxy cyclophosphamide, to exhibit chemotherapeutic activity. Genetic variations can result in changes in the availability of the drug.
Identifier: PW:0002108
Parent terms: is a cyclophosphamide drug pathway
Evidence codes: EXP inferred from experiment

Genes annotated directly: EXP from SMPDB (9):
- ALDH1A1 (aldehyde dehydrogenase 1 family member A1)
- ALDH3A1 (aldehyde dehydrogenase 3 family member A1)
- CYP2A6 (cytochrome P450 family 2 subfamily A member 6)
- CYP2B6 (cytochrome P450 family 2 subfamily B member 6)
- CYP2C19 (cytochrome P450 family 2 subfamily C member 19)
- CYP2C8 (cytochrome P450 family 2 subfamily C member 8)
- CYP2C9 (cytochrome P450 family 2 subfamily C member 9)
- CYP3A4 (cytochrome P450 family 3 subfamily A member 4)
- GSTM1 (glutathione S-transferase mu 1)
